# nuclear morphology variation early emb

Organism: Caenorhabditis elegans
Source: WormBase phenotype annotations

Animals exhibit variations in the form, structure or composition of the membrane enclosed organelle which contains most of the cell's genetic material during the early embryonic stage compared to control animals (Wormatlas).

Genes whose perturbation gives this phenotype (28):
- baf-1 (Barrier-to-autointegration factor 1): (allele) WBPaper00028895; (RNAi) WBPaper00028895
- npp-19 (Nucleoporin NUP35): (RNAi) WBPaper00032497; (RNAi) WBPaper00006202
- lpin-1 (LNS2/PITP domain-containing protein): (RNAi) WBPaper00033438; (RNAi) WBPaper00033439
- 21ur-12960 (ncRNA): (allele) WBPaper00032450
- mcm-4 (DNA replication licensing factor mcm-4): (RNAi) WBPaper00004402; (RNAi) WBPaper00004811
- rack-1 (Small ribosomal subunit protein RACK1): (RNAi) WBPaper00034709
- npp-8 (Nucleoporin Nup133/Nup155-like C-terminal domain-containing protein;Nucleoporin Nup133/Nup155-like N-terminal domain-containing protein;Nucleoporin_N domain-containing protein): (RNAi) WBPaper00026834; (RNAi) WBPaper00006202
- pri-2 (DNA primase large subunit): (RNAi) WBPaper00004402; (RNAi) WBPaper00004811
- npp-9 (Nuclear Pore complex Protein): (RNAi) WBPaper00006202
- npp-10 (Nuclear pore complex protein Nup98): (RNAi) WBPaper00006202
- npp-2 (Nuclear pore complex protein Nup85): (RNAi) WBPaper00004402; (RNAi) WBPaper00006202; (RNAi) WBPaper00004811
- his-68 (Histone H2A): (RNAi) WBPaper00004402; (RNAi) WBPaper00004811
- npp-1 (Nucleoporin Nup54 alpha-helical domain-containing protein): (RNAi) WBPaper00006202
- lmn-1 (Lamin-1): (RNAi) WBPaper00033439
- sas-5 (Spindle assembly abnormal protein 5): (RNAi) WBPaper00024973
- npp-11 (Nsp1_C domain-containing protein): (RNAi) WBPaper00006202
- npp-20 (Protein SEC13 homolog): (RNAi) WBPaper00006202
- npp-13 (Nuclear pore protein): (RNAi) WBPaper00006202
- npp-4 (Nucleoporin p58/p45): (RNAi) WBPaper00006202
- spt-16 (FACT complex subunit spt-16): (RNAi) WBPaper00004811
- knl-2 (Kinetochore null protein 2): (RNAi) WBPaper00004402; (RNAi) WBPaper00004811
- capg-1 (Condensin complex subunit capg-1): (allele) WBPaper00032450
- npp-7 (RanBP2-type domain-containing protein): (RNAi) WBPaper00006202
- pole-1 (DNA polymerase epsilon catalytic subunit): (RNAi) WBPaper00004402; (RNAi) WBPaper00004811
- adsl-1 (Adenylosuccinate lyase): (RNAi) WBPaper00004402; (RNAi) WBPaper00004811
- npp-6 (NUP160 middle TPR domain-containing protein): (RNAi) WBPaper00006202
- npp-3 (Nuclear Pore complex Protein): (RNAi) WBPaper00006202
- snr-6 (putative small nuclear ribonucleoprotein E): (RNAi) WBPaper00005457

Further genes annotated to more specific terms (36):
syf-1, memi-3, zyg-11, mesp-1, ran-1, sart-3, wdr-20, cyb-2.2, sds-22, F33D11.10, cyb-2.1, npl-4.1, puf-3, knl-3, attf-2, mel-28, cye-1, mix-1, rga-3, lin-5, ran-3, npl-4.2, aos-1, T10B5.3, ndc-80,
nud-1, top-2, mei-1, icp-1, air-2, klp-16, aspm-1, cyb-1, rpa-1, ify-1, cin-4

Identifier: WBPhenotype:0001026
Parent terms: is a nuclear appearance variant; is a nuclear appearance number defective early emb
Child terms with annotated genes: pronuclear size defective early emb (36)
